Organism: Mus musculus
Source: miEAA, GO Annotations indirect mature

microRNAs (28):
mmu-miR-15a-5p, mmu-miR-15b-5p, mmu-miR-16-5p, mmu-miR-17-5p, mmu-miR-1903, mmu-miR-1906, mmu-miR-1907, mmu-miR-190a-5p, mmu-miR-195a-5p, mmu-miR-19b-3p, mmu-miR-203-3p, mmu-miR-207, mmu-miR-297a-5p, mmu-miR-29a-3p, mmu-miR-29b-3p, mmu-miR-29c-3p, mmu-miR-301b-3p, mmu-miR-322-5p, mmu-miR-324-3p, mmu-miR-340-5p, mmu-miR-362-5p, mmu-miR-466d-5p, mmu-miR-466i-5p, mmu-miR-466k, mmu-miR-466l-5p,
mmu-miR-466n-5p, mmu-miR-497a-5p, mmu-miR-669d-5p

microRNA set: caveola assembly (GO:0070836)
